ubiquitin-dependent glycoprotein ERAD pathway
Homo sapiens, miEAA, miRPathDB GO Biological process mature

microRNAs (1):
hsa-miR-125b-5p
